# regulation of cell proliferation involved in kidney morphogenesis (GO:0061006)

Organism: Mus musculus
Source: miEAA, GO Annotations indirect mature

microRNAs (2):
- mmu-miR-30e-5p
- mmu-miR-499-5p
